Organism: Homo sapiens
Source: Harmonizome dataset GeneSigDB Published Gene Signatures
Set type: PubMedID
Association: gene-PubMedID associations by PubMedID of publication reporting gene signature
Measurement: association by data aggregation

Genes (40):
- CXCL10 (C-X-C motif chemokine ligand 10)
- PDXK (pyridoxal kinase)
- CXCL1 (C-X-C motif chemokine ligand 1)
- CXCL5 (C-X-C motif chemokine ligand 5)
- CCL3L1 (C-C motif chemokine ligand 3 like 1)
- TCF3 (transcription factor 3)
- BMP2 (bone morphogenetic protein 2)
- IL11 (interleukin 11)
- CCL5 (C-C motif chemokine ligand 5)
- INHBA (inhibin subunit beta A)
- PDGFC (platelet derived growth factor C)
- USH1C (USH1 protein network component harmonin)
- TGFB2 (transforming growth factor beta 2)
- CCL8 (C-C motif chemokine ligand 8)
- FMO3 (flavin containing dimethylaniline monoxygenase 3)
- IL6 (interleukin 6)
- PSMD6 (proteasome 26S subunit, non-ATPase 6)
- CSTB (cystatin B)
- VEGFC (vascular endothelial growth factor C)
- IL12RB2 (interleukin 12 receptor subunit beta 2)
- IL24 (interleukin 24)
- MAP3K1 (mitogen-activated protein kinase kinase kinase 1)
- CXCL2 (C-X-C motif chemokine ligand 2)
- CXCL8 (C-X-C motif chemokine ligand 8)
- BLK (BLK proto-oncogene, Src family tyrosine kinase)
- FLT1 (fms related receptor tyrosine kinase 1)
- PPBP (pro-platelet basic protein)
- TNFRSF10B (TNF receptor superfamily member 10b)
- BMPR1B (bone morphogenetic protein receptor type 1B)
- PHEX (phosphate regulating endopeptidase X-linked)
- KLHL2 (kelch like family member 2)
- CCL7 (C-C motif chemokine ligand 7)
- CSF2 (colony stimulating factor 2)
- IL20 (interleukin 20)
- CXCL6 (C-X-C motif chemokine ligand 6)
- MET (MET proto-oncogene, receptor tyrosine kinase)
- TNFRSF12A (TNF receptor superfamily member 12A)
- CHI3L2 (chitinase 3 like 2)
- HMGCR (3-hydroxy-3-methylglutaryl-CoA reductase)
- MAPK13 (mitogen-activated protein kinase 13)

Gene set: 20458058-TableS3b
Study: PMID:20458058
Link: http://genesigdb.org/genesigdb/signaturedetail.jsp?signatureId=20458058-TableS3b
